Mendez-Johnson immunoneurologic syndrome
Rattus norvegicus, Rat Genome Database disease ontology annotations

A syndrome characterized by failure to thrive with poor overall growth and additional highly variable features including immune dysregulation and neurologic abnormalities that has material basis in homozygous or compound heterozygous mutation in the RNU6ATAC gene on chromosome 9q34.

Identifier: DOID:0070749
Parent terms: is a autosomal recessive disease; is a syndrome
Evidence codes: ISO sequence orthology

Genes annotated directly (1):
- Rnu6atac (RNA, U6atac small nuclear): ISO from ClinVar; ISO from OMIM
